Organism: Rattus norvegicus
Source: Gene Ontology annotations
Aspect: biological process
Evidence codes: ISO sequence orthology

Genes annotated directly (1):
- Nqo2: involved in, ISO

GO term: quinone catabolic process
The chemical reactions and pathways resulting in the breakdown of quinone.
Identifier: GO:1901662
Synonyms: quinone breakdown; quinone catabolism; quinone degradation
Parent terms: is a ketone catabolic process; is a quinone metabolic process
